# myosin phosphatase regulator activity

Organism: Mus musculus
Source: Gene Ontology annotations
Aspect: molecular function
Evidence codes: IBA biological aspect of ancestor; ISO sequence orthology; ISS sequence or structural similarity

Binds to and modulates of the activity of myosin phosphatase.

Genes annotated directly (2):
- Dmpk (dystrophia myotonica-protein kinase): enables, ISS; ISO
- Smtnl1 (smoothelin-like 1): enables, ISO PMID:18310078

Genes annotated directly: enables, IBA (5):
- Ppp1r12a (protein phosphatase 1, regulatory subunit 12A)
- Ppp1r12b (protein phosphatase 1, regulatory subunit 12B)
- Ppp1r12c (protein phosphatase 1, regulatory subunit 12C)
- Ppp1r16a (protein phosphatase 1, regulatory subunit 16A)
- Ppp1r16b (protein phosphatase 1, regulatory subunit 16B)

Identifier: GO:0017020
Parent terms: is a protein phosphatase regulator activity
